GO term: iron-sulfur cluster binding
Species: Homo sapiens
Database: Gene Ontology annotations
Description: Binding to an iron-sulfur cluster, a combination of iron and sulfur atoms.
Identifier: GO:0051536
Synonyms: Fe/S binding; iron sulfur cluster binding; iron sulphur cluster binding; iron-sulphur cluster binding
Parent terms: is a metal cluster binding
Child terms with annotated genes: 2 iron, 2 sulfur cluster binding (21); 3 iron, 4 sulfur cluster binding (2); 4 iron, 4 sulfur cluster binding (30)
Aspect: molecular function
Evidence codes: EXP inferred from experiment; IBA biological aspect of ancestor; IDA direct assay; IEA electronic annotation; NAS non-traceable author statement

Genes annotated directly (5):
- BOLA2 (bolA family member 2): enables, IBA
- RPS3 (ribosomal protein S3): enables, NAS PMID:11911468
- NUBP2 (NUBP iron-sulfur cluster assembly factor 2, cytosolic): enables, IEA; IBA
- NUBP1 (NUBP iron-sulfur cluster assembly factor 1, cytosolic): enables, IDA PMID:18573874; IEA; IBA
- ACO1 (aconitase 1): enables, EXP PMID:16407072

Genes annotated directly: enables, IEA (24):
- AOX1 (aldehyde oxidase 1)
- CDK5RAP1 (CDK5RAP1 mitochondrial tRNA methylthiotransferase)
- CDKAL1 (CDKAL1 threonylcarbamoyladenosine tRNA methylthiotransferase)
- CIAPIN1 (cytokine induced apoptosis inhibitor 1)
- DPYD (dihydropyrimidine dehydrogenase)
- ELP3 (elongator acetyltransferase complex subunit 3)
- ETFDH (electron transfer flavoprotein dehydrogenase)
- FDX1 (ferredoxin 1)
- FDX2 (ferredoxin 2)
- ISCA1 (iron-sulfur cluster assembly 1)
- ISCA2 (iron-sulfur cluster assembly 2)
- ISCU (iron-sulfur cluster assembly enzyme)
- LIAS (lipoic acid synthetase)
- MOCS1 (molybdenum cofactor synthesis 1)
- NDUFS1 (NADH:ubiquinone oxidoreductase core subunit S1)
- NDUFS7 (NADH:ubiquinone oxidoreductase core subunit S7)
- NFU1 (NFU1 iron-sulfur cluster scaffold)
- NUBPL (NUBP iron-sulfur cluster assembly factor, mitochondrial)
- RSAD1 (radical S-adenosyl methionine domain containing 1)
- RSAD2 (radical S-adenosyl methionine domain containing 2)
- SDHB (succinate dehydrogenase complex iron sulfur subunit B)
- TYW1 (tRNA-yW synthesizing protein 1 homolog)
- TYW1B (tRNA-yW synthesizing protein 1 homolog B)
- XDH (xanthine dehydrogenase)

Further genes annotated to more specific terms (23):
- NDUFS8 (NADH:ubiquinone oxidoreductase core subunit S8)
- DPH2 (diphthamide biosynthesis 2)
- CISD1 (CDGSH iron sulfur domain 1)
- PRIM2 (DNA primase subunit 2)
- MUTYH (mutY DNA glycosylase)
- SLC25A39 (solute carrier family 25 member 39)
- RFESD (Rieske Fe-S domain containing)
- CISD2 (CDGSH iron sulfur domain 2)
- POLR3F (RNA polymerase III subunit F)
- FXN (frataxin)
- UQCRFS1P1 (ubiquinol-cytochrome c reductase, Rieske iron-sulfur polypeptide 1 pseudogene 1)
- IREB2 (iron responsive element binding protein 2)
- NTHL1 (nth like DNA glycosylase 1)
- EXO5 (exonuclease 5)
- AIFM3 (AIF family member 3)
- RTEL1 (regulator of telomere elongation helicase 1)
- NDUFV1 (NADH:ubiquinone oxidoreductase core subunit V1)
- ACO2 (aconitase 2)
- GLRX3 (glutaredoxin 3)
- METTL17 (methyltransferase like 17)
- DPH1 (diphthamide biosynthesis 1)
- CISD3 (CDGSH iron sulfur domain 3)
- UQCRFS1 (ubiquinol-cytochrome c reductase, Rieske iron-sulfur polypeptide 1)
